Organism: Sus scrofa
Source: Gene Ontology annotations
Aspect: molecular function
Evidence codes: IEA electronic annotation

Genes annotated directly (1):
- MFSD1 (major facilitator superfamily domain containing 1): enables, IEA

GO term: dipeptide uniporter activity
Catalysis of the transport of a dipeptide across a membrane; transport is independent of the movement of any other molecular species.
Identifier: GO:0160178
Parent terms: is a uniporter activity; is a dipeptide transmembrane transporter activity
